Organism: Homo sapiens
Source: Harmonizome dataset DISEASES Text-mining Gene-Disease Association Evidence Scores
Set type: disease
Association: gene-disease associations from automated text-mining of biomedical literature
Measurement: association by text-mining

Genes (68):
- FOXL2 (forkhead box L2)
- INHA (inhibin subunit alpha)
- CALB2 (calbindin 2)
- GDF9 (growth differentiation factor 9)
- NR5A1 (nuclear receptor subfamily 5 group A member 1)
- NR5A2 (nuclear receptor subfamily 5 group A member 2)
- AMHR2 (anti-Mullerian hormone receptor type 2)
- BMPR1B (bone morphogenetic protein receptor type 1B)
- CD99 (CD99 molecule (Xg blood group))
- BMP15 (bone morphogenetic protein 15)
- STAR (steroidogenic acute regulatory protein)
- HTRA3 (HtrA serine peptidase 3)
- AFP (alpha fetoprotein)
- MLANA (melan-A)
- GNRH1 (gonadotropin releasing hormone 1)
- AMH (anti-Mullerian hormone)
- POU5F1 (POU class 5 homeobox 1)
- CTNNB1 (catenin beta 1)
- BMPR1A (bone morphogenetic protein receptor type 1A)
- ESR1 (estrogen receptor 1)
- SMAD5 (SMAD family member 5)
- WT1 (WT1 transcription factor)
- FST (follistatin)
- PGR (progesterone receptor)
- AMER1 (APC membrane recruitment protein 1)
- CCL25 (C-C motif chemokine ligand 25)
- HSD3B1 (hydroxy-delta-5-steroid dehydrogenase, 3 beta- and steroid delta-isomerase 1)
- DICER1 (dicer 1, ribonuclease III)
- ENO2 (enolase 2)
- HTRA1 (HtrA serine peptidase 1)
- NR0B1 (nuclear receptor subfamily 0 group B member 1)
- TP53 (tumor protein p53)
- KRT4 (keratin 4)
- PTEN (phosphatase and tensin homolog)
- SYP (synaptophysin)
- FZD4 (frizzled class receptor 4)
- LTB4R (leukotriene B4 receptor)
- ST14 (ST14 transmembrane serine protease matriptase)
- NME1 (NME/NM23 nucleoside diphosphate kinase 1)
- NCAM1 (neural cell adhesion molecule 1)
- DLL4 (delta like canonical Notch ligand 4)
- CASP8 (caspase 8)
- HES5 (hes family bHLH transcription factor 5)
- KRT7 (keratin 7)
- SMAD3 (SMAD family member 3)
- PIN1 (peptidylprolyl cis/trans isomerase, NIMA-interacting 1)
- PADI4 (peptidyl arginine deiminase 4)
- MCM8 (minichromosome maintenance 8 homologous recombination repair factor)
- HTRA2 (HtrA serine peptidase 2)
- FSCN3 (fascin actin-bundling protein 3)
- CSH1 (chorionic somatomammotropin hormone 1)
- CSH2 (chorionic somatomammotropin hormone 2)
- FSCN2 (fascin actin-bundling protein 2, retinal)
- AMD1 (adenosylmethionine decarboxylase 1)
- IGFBP2 (insulin like growth factor binding protein 2)
- MMP10 (matrix metallopeptidase 10)
- KRT20 (keratin 20)
- PIDD1 (p53-induced death domain protein 1)
- FSHR (follicle stimulating hormone receptor)
- TICAM2 (TIR domain containing adaptor molecule 2)
- BMP4 (bone morphogenetic protein 4)
- NKD1 (NKD inhibitor of Wnt signaling pathway 1)
- SMUG1 (single-strand-selective monofunctional uracil-DNA glycosylase 1)
- BMPR2 (bone morphogenetic protein receptor type 2)
- EWSR1 (EWS RNA binding protein 1)
- AR (androgen receptor)
- TNFSF10 (TNF superfamily member 10)
- IGF1 (insulin like growth factor 1)

Set: granulosa cell tumor
